Organism: Canis lupus familiaris
Source: Gene Ontology annotations
Aspect: biological process
Evidence codes: IEA electronic annotation

Genes annotated directly (2):
- COL4A1 (collagen type IV alpha 1 chain): involved in, IEA
- PKD2 (polycystin 2, transient receptor potential cation channel): involved in, IEA

Further genes annotated to more specific terms (19):
GATA3, IRX3, WT1, FGF1, LGR4, HES5, KIF26B, SOX9, GREM1, HS3ST3A1, GDNF, LHX1, WNK4, PAX8, LOC489516, BMP4, WNT11, NOG, OSR1

GO term: renal tubule morphogenesis
The process in which the renal tubule is generated by specification of cell fate, through the maintenance of cell polarity, regulated cell proliferation and morphogenetic cell rearrangements, shape changes and growth. A renal tubule is a tube that filters, re-absorbs and secretes substances to rid an organism of waste and to play a role in fluid homeostasis.
Identifier: GO:0061333
Parent terms: is a epithelial tube morphogenesis; part of renal tubule development
Child terms with annotated genes: nephron tubule morphogenesis (20)
